microvillus (GO:0005902)
Rattus norvegicus, miEAA, GO Annotations indirect mature

microRNAs (2):
rno-miR-21-5p, rno-miR-34a-3p
